Organism: Danio rerio
Source: Gene Ontology annotations
Aspect: biological process
Evidence codes: IBA biological aspect of ancestor

Genes annotated directly (1):
- nme5 (NME/NM23 family member 5): involved in, IBA

GO term: negative regulation of oxidative stress-induced intrinsic apoptotic signaling pathway
Any process that stops, prevents or reduces the frequency, rate or extent of an oxidative stress-induced intrinsic apoptotic signaling pathway.
Identifier: GO:1902176
Synonyms: down regulation of intrinsic apoptotic signaling pathway in response to oxidative stress; down-regulation of intrinsic apoptotic signaling pathway in response to oxidative stress; downregulation of intrinsic apoptotic signaling pathway in response to oxidative stress; negative regulation of intrinsic apoptotic signaling pathway in response to oxidative stress
Parent terms: is a regulation of oxidative stress-induced intrinsic apoptotic signaling pathway; is a negative regulation of intrinsic apoptotic signaling pathway
Regulates: negatively regulates intrinsic apoptotic signaling pathway in response to oxidative stress
